insulin receptor substrate binding
Homo sapiens, Harmonizome dataset GO Molecular Function Annotations 2015

Interacting selectively and non-covalently with any of the insulin receptor substrate (IRS) proteins, adaptor proteins that bind to the transphosphorylated insulin and insulin-like growth factor receptors, are themselves phosphorylated and in turn recruit SH2 domain-containing signaling molecules to form a productive signaling complex. (Gene Ontology, GO_0043560)

Link: http://amigo.geneontology.org/amigo/term/GO:0043560
Set type: molecular function

Genes (11):
GRB2, IGF1R, INSR, INSRR, JAK2, PIK3CA, PIK3CB, PIK3R1, PRKCD, PRKCZ, PTPN11
